Organism: Gallus gallus
Source: Gene Ontology annotations
Aspect: cellular component
Evidence codes: IBA biological aspect of ancestor

Genes annotated directly: part of, IBA (11):
- A0A8V1AD62
- AURKB (aurora kinase B)
- BIRC5 (baculoviral IAP repeat containing 5)
- CDCA8
- CDCA9 (cell division cycle associated 9)
- INCENP (inner centromere protein)
- INCENPL (inner centromere protein antigens 135/155kDa-like)
- LOC107057197 (borealin-like)
- LOC121107213 (borealin)
- LOC121107214 (borealin)
- LOC768589 (baculoviral IAP repeat-containing protein 5.1-like)

GO term: chromosome passenger complex
A eukaryotically conserved protein complex that localizes to kinetochores in early mitosis, the spindle mid-zone in anaphase B and to the telophase midbody. It has been proposed that the passenger complex coordinates various events based on its location to different structures during the course of mitosis. Complex members include the BIR-domain-containing protein Survivin, Aurora kinase, INCENP and Borealin.
Identifier: GO:0032133
Synonyms: chromosomal passenger complex; CPC complex
Parent terms: is a microtubule associated complex
